Gene set: SP3
Organism: Homo sapiens
Source: Harmonizome dataset JASPAR Predicted Human Transcription Factor Targets 2025
Set type: transcription factor
Association: target gene-transcription factor associations predicted using known transcription factor binding site motifs
Measurement: association by computational motif search
Sp3 transcription factor. This gene belongs to a family of Sp1 related genes that encode transcription factors that regulate transcription by binding to consensus GC- and GT-box regulatory elements in target genes. This protein contains a zinc finger DNA-binding domain and several transactivation domains, and has been reported to function as a bifunctional transcription factor that either stimulates or represses the transcription of numerous genes. Transcript variants encoding different isoforms have been described for this gene, and one has been reported to initiate translation from a non-AUG (AUA) start codon. Additional isoforms, resulting from the use of alternate downstream translation initiation sites, have also been noted. A related pseudogene has been identified on chromosome 13. [provided by RefSeq, Feb 2010] (NCBI Entrez Gene Database, 6670)
Link: https://ncbi.nlm.nih.gov/gene/6670

Genes (2500):
ASMTL, ZNF200, TMEM87B, TUBGCP2, TBCD, PCBP3, SLC25A6, RAD21L1, MIA3, GTPBP6, PAOX, RBFA, KLHL26, SLC39A13-AS1, MED16, PTPRN2, LRIG1, NCAPH2, FARP2, CFAP410, DCHS1, POLR2J3, CERS1, NMT2, KLHL21,
B4GALNT4, TTLL12, TCFL5, KMT5B, CHD6, TSPY10, DPEP2, RNF212, LRRC42, SHANK1, LOC102724428, CACNA1H, PANX2, H3C7, CMIP, CAMSAP1, KLK6, SLC75A1, TCF3, PRKCA, IFT25, FAM171A1, CTAG1B, MAP1LC3B, WIZ,
SYCP2, MAOA, LNX1, CDH15, RAB40B, TXNDC5, BRD4, CTXN1, ZNF787, LARP4B, AXIN2, OLFM2, TFDP1, FBXL16, ANKMY1, RAB3B, RAPH1, PRICKLE1, BRD1, ELFN2, NFYB, ARHGAP39, POFUT2, TAF5L, ASPG,
PPP3CA, SYNCRIP, PACSIN2, PITPNM3, RPH3AL, LRFN1, ISYNA1, SHC2, RORA, JAK1, ARL4C, IQANK1, DOK7, GRID1, LRRC3, SHANK3, URB2, RCOR1, TDRP, MAZ, PDGFA, TMEM18, KCNJ4, USP48, PMEPA1,
PXDN, TMEM253, PNCK, CCDC40, CDYL2, PAXIP1, ZNF846, CYTH1, POGZ, TMEM59L, USF2, H4C15, SCO2, ETF1, TAL1, TMED1, CHKB, DOP1B, DIP2C, PPP2R3B, CTDSPL, ZNF367, RHOXF2, ADGRL1, AK7,
CBX2, CDC42EP5, SEL1L3, PGBD5, UBL4A, TNFSF4, ELF2, LONP1, MAGEA1, OTUD7A, HMGA1, ARHGDIA, NOTCH1, TNIP2, GPC1, NRAS, GOLGA8A, POTEB3, ANKRD13B, ANKRD50, RAPGEF1, SH3BP4, FBXL3, NXN, NRXN2,
SLC9D1, KCNH2, RPUSD1, POU3F1, CACNB1, NOL4L, LGALS12, GATD1, KIAA0930, ZBTB22, CHTF8, DERPC, ASPNAT, RASGRP2, ASAP3, ACVR2B, HSPG2, COG1, ABL2, NFATC1, PARD6G, TXNL4A, COX6B2, FMNL3, NOTCH2NLB,
KLF15, CHCT1, MAPK3, ADCY6, MEX3D, TPPP, STX1A, ZBTB12, DKK3, IQSEC2, JAZF1, RCAN2, BEX2, PER3, MAP3K9, MEMO1, DRC4, BRD3, LMBR1, JAG2, GNG4, DCUN1D2, CLPTM1L, SUMO2, BARX1,
CSNK1D, SEC16A, FIGNL2, NKX2-4, DUX4, UNKL, RGS12, USP12, ELL, ATXN2L, LRRC4B, ANKRD44, LY75-CD302, LAMA1, HCN2, GPR153, MYZAP, DNLZ, ZNF395, NXPH4, ZNF480, UNC13D, SLC38A2, CPNE7, BATF3,
NUCKS1, CRLF1, STK39, MTRR, USP35, SH3D19, ZNF592, CDKN2A, PRSS33, AGPAT3, DPEP3, ZNF784, GLB1L2, HELZ2, NLRP3, SCUBE1, SMCO4, NCOR2, RHEB, ANKRD11, CBX4, MMP17, ANKRD36B, KLF16, SEMA6B,
RAB11FIP1, PIP4K2B, ANKRD36C, MFSD12, SLC4A11, CDON, SP4, NAB2, HRH3, MRPL41, SLC6A3, EEPD1, ADRA1D, MCRIP1, ZBTB18, SEMA5A, LRRC75A, DHRSX, RASGEF1A, PCYT2, SELENON, SRSF2, GPR161, LRRC45, COL18A1,
CALY, PLEC, SEMA3G, EGLN3, PLD6, RGS19, OPRL1, ADCY9, STAU1, SCAMP2, RPS6KA3, CORO1C, KDM5B, SPG7, LOC102724560, REPS1, POMGNT2, SSC5D, LPAR1, MYO1E, KCNH8, TSTD1, RNF126, FAM171A2, TLE5,
TNNI3, CACNG6, KIF13A, SLC17A7, LYNX1, GPRIN1, AGO2, CST3, CCNI, INSR, EEFSEC, ELFN1, FSTL3, INPP5A, ADGRB1, VPS9D1, YWHAG, SMIM10L2B, LMF2, SCYL1, REV1, CASKIN1, CSNK2A2, WDR81, CERS6,
FBN3, RGS9BP, ATL2, USP22, NBPF10, FYTTD1, BEGAIN, ELOVL2, SLC7A1, PXDC1, ALYREF, C1D, HOXC10, NONO, HMGN1, DLGAP3, PHLDA2, ADAM11, DHX15, PUSL1, USP49, CORIN, BID, SDC3, KCNQ3,
SLC66A2, FAM9A, CYTH3, NOTCH3, TMUB1, CYRIA, FEM1C, ZNF768, IGLON5, SLC6A20, KCNQ2, SS18L1, ULK4, ZBTB2, GRB10, TSSK3, TMCC1, TMEM271, KPNA4, FAM217B, PEMT, CD99L2, SLC22A23, RNASET2, SCAI,
UNC79, BTBD7, PARD3, YBX2, QSOX2, BCLAF3, PSMD13, SIRT3, ABLIM2, MBOAT2, WNT7B, GAB2, NUP210, LYNX1-SLURP2, PPP1R9B, PHF13, E2F8, SLC12A7, DNMT3A, PHIP, PHF21B, WIPI1, PRKAR1B, GALNT9, ZBED1,
TONSL, BLACAT1, TEAD4, PDZD4, KPNA1, LPAR2, SMKR1, TBC1D16, CDT1, HYOU1, CLTCL1, PRR20E, CADM4, FBXO36, RAMP3, SHB, WNT6, TMEM141, ARHGAP35, CASKIN2, ZNF236, HNRNPC, PYCR3, RBFOX2, PLAG1,
XKR4, AK8, GDF11, ZNF629, MAP3K2, NR3C2, ANHX, COLEC12, TGFBRAP1, PCSK1N, FLOT1, FBXL14, KDELR2, DFFB, PATZ1, FGFR2, WNT10A, PSMG2, EZH2, PCBP1, CEP104, SHANK2, KCTD11, LOXL4, TRIM3,
STX2, SPPL3, PRKAA2, PLPP3, KATNAL2, TBC1D9B, TMSB15C, PHF2, SYNRG, PLXND1, RRBP1, WIPF1, RNASEH1, FAM120A, POTEF, SAMD4A, GGN, CCNQ, SHROOM2, SPRED3, NUDT3, ICOSLG, BNC1, NRCAM, IFFO2,
TNS3, GRIN2C, TOR1A, UBIAD1, MYCBP2, NTAQ1, SMIM1, MICALL2, VEGFB, TCF7L2, IGSF3, DIRAS1, MMP23B, RAP1GDS1, CACNA2D3, ZFR2, DACT3, SLC7A5, GPRIN2, WDR1, CYB561, RRM2B, VIPR2, RET, FHIP1A,
MNT, ZNF667, FADS6, ATXN3, SVIP, PTPN3, PALM2AKAP2, TLCD3A, CCDC85C, BAIAP2, KCTD21, GSAP, ZFTRAF1, ALS2CL, NPPC, GNAQ, ANKRD33B, NIN, ANXA11, HSF1, NEMP1, CREBBP, TSEN54, FNBP1, SIN3A,
FAM47E-STBD1, APEH, ZSWIM9, MKNK1, MOB3C, SPIRE1, PROCA1, STK24, AKIP1, DENND2B, NIPSNAP1, WNT3A, RAVER1, PITPNA, INSM1, LCORL, TRIM33, PIP4P1, TTC7A, DENND4A, LGI2, SOD2, PPY, RBFOX3, GJA3,
USF3, RGS11, FAM131B, CHD1, LMX1B, DBNDD1, COPZ2, MMP15, LMNB2, ZNF746, COL4A3, EPB41L4B, OTUD4, PKMYT1, ARPIN-AP3S2, ELMO1, TSEN34, PALM, DENND1B, SLC25A23, ZNF557, MBD3L3, SH2D3A, GIT1, GPR143,
HBA2, PRRT4, ATP2B1, GALNS, GPR155, NAP1L4, PCGF3, EZH1, DGKE, NUMBL, RAB20, MYO9A, TMEM187, GPR68, UBXN6, KMT2B, KCNJ11, OGFOD3, NME3, COL5A3, ABCD1, RHPN2, KCTD9, LPCAT4, PRKCZ,
LSM14B, REEP6, RPS6KA5, SLBP, SLC15A4, HACD1, NKX6-2, L1CAM, NCAPG2, JAKMIP1, UBE2Q1, SVIL, CHCHD7, KRABD3, AKT2, C3, IFT81, FKBP8, H2AB2, WNT9A, ABHD12, PANK4, TUG1, TEX2, CFAP20,
ATP5PD, ELL2, HCST, NSMF, EPB41L2, SSX2IP, GALE, SLC41A2, MYO1D, ALKAL2, CLASP1, KCNA7, NDUFAB1, GAL3ST3, CLSTN1, CDC42BPB, TMSB15B, SHISA6, RCAN1, EEF1AKMT2, LONRF1, ATP5F1D, SMAGP, KRT1, MAFG,
AGPAT2, DUSP13B, MTCL2, RAI2, DGCR6L, ERFE, UBE2N, KLF12, EGR3, PTCHD1, TIGD5, THRB, PSMA7, HACL2, ANKS6, TMEM52, DBN1, UBE2QL1, MAPK8IP2, MRPL30, CLCF1, KANSL1, USP36, PCDH1, DIPK1B,
NCAPD3, NRG3, PLEKHA7, ABCB10, CKB, USP13, PKP3, POLK, PURG, NCOA3, GGACT, ATP2B4, MPC1, GPR157, MYO18A, TMEM54, TMEM120A, BRME1, DIPK1C, SAP130, KLF13, STK32A, DNM1, HACD2, ZIC2,
ZHX1, MSRB1, PLIN3, MEGF6, PDLIM7, MXRA7, C2CD4C, CBLN1, DGKD, LRRC27, STMN1, NT5C3A, CATSPERQ, CHKA, FAM53A, ZNF524, CAMK2G, NRBP2, PKD1, GFOD1, PPP1R13B, SLC25A1, PLA2R1, TRMT61A, AMFR,
JMJD6, FDXR, MTMR12, KANK2, SCX, B3GAT1, CHSY1, PIP5K1C, SCAF4, TMIE, PAQR7, NANOS1, INHBB, AIFM3, TSNARE1, SULT4A1, SAMD10, AK3, AKT3, PURB, IQSEC1, ADAMTS10, BOP1, ATP9A, RASSF2,
ADD2, CAMKV, DPCD, PTBP3, GDNF, BMP2K, STRBP, GAK, H6PD, SLC44A2, SLC25A25, SPTSSA, SCMH1, GINS1, KMT2C, SNX4, FLII, LRRC75B, CPSF7, SDHAF2, COL4A4, TMTC4, SKIDA1, CARD10, RPRML,
CD63, SUN1, KRTAP5-1, BCL11B, JUND, SPDYE10, AHDC1, ZC3H7A, CNOT6L, SOAT2, CTAG2, ACTN1, DLG5, SEC63, FASN, SCT, CEP55, SHISA9, RHBDF1, LAPTM4A, SETD5, FAM110C, IGF1R, CREB3L4, SCAMP5,
ATP6V1E2, RNF24, AKAP8, TMEM243, GSG1L, SALL1, UBTD2, DICER1, LRRC71, INSYN1, ST20-MTHFS, CSK, RAD21, TOP2B, TNFRSF25, KLF3, HBA1, NHS, GNG7, DOCK6, RNF216, C1QTNF6, ATXN1, CLIP1, SHD,
WRN, XPO1, ID2, TEX38, NCOA2, APOLD1, ANKRD29, EDF1, PSME4, ACYP2, ASAP1, MCF2L, RFLNA, MAD2L2, GRIK4, PIEZO1, SLC4A7, NTSR2, CNKSR3, PHKA2, PCBD1, FAM168B, DNMBP, MYL9, CEP72,
ANAPC4, PHPT1, AEBP1, ADGRE3, RUVBL1, HSD17B14, ACSL1, SOX8, BAG1, AHNAK2, MARCHF9, LRFN2, GNA11, TXN2, LMF1, PSMG1, SPATA2L, IRF6, RELN, EVL, COBL, EHBP1L1, TXNDC11, RNF208, CNOT12,
ETNK2, MAP3K1, PNPLA3, B3GNT9, ERRFI1, CNIH2, ILRUN, NTN3, CEP170B, SLC26A1, GOLT1A, TSPAN14, HCFC1, PIM2, TMEM200C, SLC22A15, TPPP3, MAPK11, PPP1R35, RBX1, TOLLIP, ATG4B, THAP4, SSBP2, GLIS1,
ADCY8, ENO3, DAPK3, CDK13, SH3PXD2B, DRAP1, TELO2, ENAH, GXYLT1, DENND1A, KDM1B, TPMT, AFAP1L2, PITPNM1, SACK1H, BCL7C, ABCA2, BEND3, MED22, FGF19, TMEM200B, GALK1, FRMD3, IGDCC4, SAMD1,
HNRNPA0, MYBPC2, SH3KBP1, UXS1, RNF157, AQP5, TENT5A, KCTD7, RAP1GAP, FOXJ3, RIPK4, TAOK3, ONECUT2, RAPGEF5, FOXO3, MYO10, BRD10, PRKCE, NAIF1, TLE2, RPL15, TSPAN7, ZBTB45, LYPD2, CTU2,
IRX1, STX5, PRDM10, TAGLN2, ZMYND19, PITPNM2, ANKLE2, SSH1, MIER2, GADD45B, TARBP1, LRRC4, PRR36, POU6F1, ZBTB20, C1QL1, EMD, EPS15L1, TOX3, PFKL, MAP3K12, FRRS1L, ELAVL3, SCN3B, NSD3,
ELOB, PEAK1, A4GALT, FAM53B, MAFA, PROC, FBXL15, PDF, MSANTD3-TMEFF1, CFAP90, MAPK12, ANXA5, PRG2, HES4, RBBP7, PNMA6E, SERF2, LRRC37B, MIXL1, CPNE1, CYB5R3, SEMA4D, ZDHHC9, IGSF9B, ARL8A,
CHRFAM7A, ZDHHC11B, NCKAP1, DUSP7, SMURF2, RADIL, ERO1A, ZNF652, MAP2K2, TMEM240, SLC4A10, RGS7, HSF4, POLR1D, ZNF337, EPN1, ANKRD34B, MAPKAPK2, CRLF3, PPP4R1, MYDGF, ASMT, HSPBP1, NPIPA8, ZBED4,
RHOBTB1, TCF7, SOCS1, SERTAD3, FGF22, SHTN1, FANCE, ATOSB, FBXO3, CELSR1, PCSK4, DDAH2, CHST9, OSBPL1A, CHTF18, DTNB, ROGDI, HID1, HECTD4, CDC42BPG, SLC17A5, SMG1, HNRNPA2B1, ACTRT3, XYLT2,
CCDC57, RBM24, DGLUCY, ECHS1, KNDC1, ENTPD2, FOXO6, MORC2, SEMA4G, CIMIP3, DIDO1, DSC3, DLK2, STON2, RSRC1, UBE2G1, P3H4, PLIN4, VCP, CASTOR1, RELL1, USP9X, VKORC1L1, TCERG1L, AP3D1,
SMIM29, SPTBN1, ZCCHC24, LAMTOR3, KIAA1958, BTBD2, GNPDA1, CCDC88C, DNAAF9, GPR173, PHLDB3, CHRM4, HDAC3, CHST1, DCAF1, H2BC4, BEAN1, TMEM41B, SYT7, TMC4, EHMT2, ELOVL7, OCA2, KLHL29, QDPR,
PDIA4, ANKRD16, AFDN, NKX2-1, TMEM175, FGD5, TAF9, AK6, GMPPA, STRN4, SLC12A4, FBXW7, SBK2, TIGD2, FAM13A, AP4M1, FOXD2, SYNE3, VAV2, SMARCA1, BRF1, MRPL38, RBMY1D, RTL10, DDX6,
STAU2, DYRK1B, HOMER3, RFPL3, WEE1, LARP6, CRTAC1, YPEL1, MPP3, ANKRD40, BICD2, INO80, EMILIN3, BOLA3, SMIM44, HTR7, MADCAM1, DDX19B, AARS1, UBE3C, XPO6, RUFY2, LARP1, SH2D5, TFAP4,
HAND2, BLTP2, SBNO1, SEMA7A, RNF166, CENPV, SMAD2, RBPMS2, ABHD11, GNA13, RNPC3, SLC35D3, UNC13A, PTGIS, TCEA2, DPYSL4, BBLN, ADAMTSL5, CIPC, C1QL4, POLR1A, JPH1, CSTB, SYT5, PCDHA4,
LAMC1, FBN1, SCARF2, TCF15, PPAN-P2RY11, STAC2, SF3A2, MRPS24, ICAM5, HOMER1, MTUS1, KAT2A, GRIN2B, CELSR3, KCNG3, CCDC166, PTPRN, NRG4, TMEM266, ZFYVE1, MBOAT7, KMT2D, NDUFA10, ACE, EEF1A2,
CDH2, DALRD3, BCOR, E2F2, PDLIM3, CUX2, HMGCL, COL8A2, PRKRA, PJVK, SLC24A3, ZNF860, WDR43, TTC28, MACROH2A1, SLC25A37, SRRM4, CDC42EP4, MERTK, S100A10, ARHGAP32, PPP1R1B, FLRT1, DAZ3, NAA38,
BRAT1, ELL3, PPFIA2, NETO2, CHST15, SLIT3, MYBBP1A, SIX5, TRIM11, ST8SIA3, ZGPAT, SYT13, UBR5, MAPK9, ZSWIM6, ZCCHC14, FAM174C, COL6A1, VDR, RALY, EVI5L, ZNF333, PEBP4, HEXD, TSPAN9,
ZFPM1, STK32C, ASPH, COPG2, DYNC1LI2, CT45A8, AGRN, SDK2, ZNF438, PHYKPL, POLR3H, STN1, NAT9, ADA, EIF4B, CREG1, GFPT1, KHSRP, ANKS3, DNAAF8, MAN2B2, COMMD7, ASTL, CHN1, FBH1,
DGCR2, SHE, CHML, SUSD3, DHRS12, LHX4, CFAP45, FKBP10, TRPV4, ZNF260, NRTN, ENO1, KIAA0040, LAMA5, CACNA1G, CDH17, HAGH, THNSL2, UNCX, MEF2A, SESN1, CEP57L1, SEPTIN6, SLAIN1, CPLX1,
PRELID3A, FLNA, PPP2R1B, RELL2, MBD5, DOCK11, SNAP91, EPPK1, KLHDC3, TMEM130, EBF4, RASA4, RASA4B, ABCC4, TTLL1, RGS17, ARGLU1, IVNS1ABP, ZBTB17, SLC9A3, GTF2IRD2B, HOOK1, SDC1, QTMAN, GMFG,
YIF1A, FOXL2, DIPK2A, NTAN1, CDKN1C, CASP3, RALGDS, CDK2AP1, UNC5A, CD47, FBXO17, RASGEF1C, LPIN2, RPL7A, AHCTF1, ARRB1, LTBP3, ENTREP2, PRDM8, SCAF1, FOXD3, DCP1B, SLC52A2, PIK3R1, COL11A2,
PXMP2, POLE, MYO5B, UBE2M, CUEDC1, ANO8, DTNBP1, NGF, METRN, CIAO3, YDJC, ABRAXAS2, NOXO1, MSL3, SPNS2, ANKRD28, ZNF146, PPHLN1, GNB1L, LKAAEAR1, BACH2, PYCR2, HSPA1A, ZNF703, EPHB2,
STK10, TMEM238, TMPPE, GLB1, HIP1, EML2, CIB1, ADRA2C, SPG21, RIMS3, TEX9, CDC25B, CENPB, HELZ, IRF2BP1, C2CD2, RRAD, HDAC4, TMEM47, METTL27, ACOT12, CENPT, BPTF, VDAC1, PPP1R1A,
EIF4E, ZDHHC20, LRRC14, TAMALIN, RCC2, LRRC23, TEX30, ATP2B3, EEA1, ELF4, FLT4, DHRS13, FZD5, ADAM33, PNMA6F, HSF5, KRTAP5-2, LHX3, SYNGR1, ADGRB2, TEX54, COPB1, ITSN2, HERC2, CA2,
PTGER1, RPL22, HMX2, SLC25A22, FBXW4, PKDCC, USP34, MRC2, CASK, PDZD8, GFI1, MTA3, ADCK2, TMEM237, TLN1, ABO, PTCH1, COL11A1, PIGU, LRCH2, PEAR1, TMEM255A, ZBTB7A, ANKRD60, HPS1,
B4GALT6, ADAMTS16, MAP7D2, IRX2, KPNA3, CTF1, TOX, RNF130, CCDC102A, MRPL40, GOLGA3, VPS26B, DAZ1, NALCN, ABI1, PABPC1L2B, CBX6, FOXP2, H3C13, SREBF1, PDXK, XRCC3, ZFYVE21, ADGRA3, CCDC158,
RRP1B, EXPH5, FNIP2, TPSG1, EFNA1, BRCC3, KRT19, CRTC2, SH3GL1, DAND5, AXIN1, HYCC1, MMAB, ANKRD63, ENKD1, PHF23, ALDH18A1, SCRIB, PPIL6, EIF4EBP1, FAM89A, MED13L, SETD1B, UBTF, PIK3CB,
IRF2BP2, PBX3, PRXL2B, GABBR2, RNF103-CHMP3, TTC9, RAP2B, MORC4, SCGB1D1, CWC25, FOXK2, KCNN4, PLAGL1, PBX4, BRD3OS, GK, NTF4, MEAF6, TEAD1, CTNNAL1, P4HA3, CACFD1, EP400, BAIAP3, UCKL1,
TCAF2, SERINC5, S1PR2, LRPAP1, HP1BP3, NFKBIE, SIVA1, PAXX, SLC6A4, GNG13, ARVCF, USP28, NOVA2, DIPK1A, LAGE3, POTEI, LY6H, NUMA1, POTEG, POLR2J, FGF3, HMGB2, UXT, TACC3, MIMS2,
CMTM7, ZMIZ2, MOCOS, B3GALNT2, CDKN2D, DVL1, MTDH, IFI27L2, CYBA, SMARCD2, ACER3, TEC, NKD1, CIZ1, USPL1, CCNE2, MED26, LRRN2, IRF4, FBXL8, PIGQ, NHLRC4, WDR37, KIZ, GCNA,
CPT1B, HNRNPL, SACK1F, NUDT16, WNT7A, ADM2, NUDT7, WASF1, TMEM158, UBE2L5, DDTL, STARD13, YES1, TCEA3, FOSL1, SHISA7, GPCPD1, PRKX, FAHD1, SHISA5, ACAA1, KIF3A, SOCS6, ARFGAP1, NOSIP,
CAMK1D, GSC2, ZNF521, CDK4, GRB2, NACAD, LYSMD4, MOB1A, PIEZO2, B4GAT1, SLC7A4, UNG, REEP5, SORCS3, JUP, IGDCC3, USP39, PLPPR3, DNAAF3, DNAJC21, HSD17B4, CPNE2, ATRX, DUSP3, FGF18,
MCOLN3, SNRPD2, TMCC3, EPOR, SCML1, HS6ST1, CNTN4, RNPS1, CD99, SLFN11, TENT4A, RBM15, PARP1, NYAP1, MAP3K10, RGCC, NHSL3, ZNF445, MAP6D1, HNRNPR, PUDP, GTPBP3, KCNK17, SMAD7, YAF2,
LHX5, CACNA2D2, HDHD3, PLCB3, POLGARF, FAM78A, AGTPBP1, FAM169A, SORT1, FTH1, LAMA4, TJP1, SMAD9, MDM2, SLC2A13, ZNF148, KIAA2013, TFEB, MCUR1, MZT2B, COL5A1, FOXP1, ELAVL1, ZNF598, NPW,
MSANTD2, KIF21B, NUP153, CTTNBP2, CDIP1, SLC20A2, RELA, PHGDH, CHST8, SYNJ2, PRKAA1, SIRT5, PTF1A, TLE4, ST6GAL2, EEF1D, URGCP-MRPS24, LIMD2, CPAMD8, RALA, TM9SF3, B4GALT4, GJA4, LMNA, NHSL1,
GAB3, PAWR, MLKL, FUT7, PDIA3, PIK3R5, USP46, RFPL2, PUM1, RICTOR, RCC1L, TSPAN13, EMC3, LPCAT1, KEAP1, WDR27, FAM124A, RECQL4, FADD, PPP2R2A, TUBB, SRCIN1, FBL, KREMEN2, SLC12A8,
SLC25A30, TCF20, DERL2, RAB11FIP4, GPR3, PRAG1, CADPS, KCND3, KAT2B, N4BP2L1, DEDD, FOXO1, NEDD8, NEDD8-MDP1, GMPR2, VSTM4, APP, DNMT3B, HOXA4, ARFGEF1, NAPB, MDGA1, ZNF496, RNF122, MAG,
HOXB9, KIAA0753, TXNDC17, HECTD3, ALPP, BTC, KCTD12, ACSL3, TNFRSF1A, ERAP1, AHI1, ITPK1, DIP2A, IRF2, TFE3, MAP3K5, AUH, CHRM1, SUSD6, ACAN, ISM1, TPTEP2-CSNK1E, SLC25A29, GAMT, ARHGAP21,
L3MBTL4, ANXA8L1, ZMAT1, HCN1, ERMAP, SVBP, GLS2, DUSP13A, SLC7A10, FANCB, MOSPD2, SUSD1, TRIB1, ASB6, RABEP2, MARCKSL1, LATS2, VAMP2, TTC7B, PRPF38B, SORCS2, BIN1, ARHGEF11, EIF5A2, GADD45G,
FBRSL1, RING1, MED13, FBXL20, HS3ST6, ADAMTS17, BMP2, ADGRG6, SCRT1, KCNK13, CD24, SLC30A4, SOX18, TYSND1, RIMS2, SNAPC4, TSPAN10, MACROD1, MCM7, FBXL13, SIK3, CLINT1, ULBP3, RIPOR3, CUX1,
RFX8, GRM4, PPM1M, GNPTG, HR, SIM2, EBF3, INPP4B, MSL1, ARID3B, NDUFAF6, STRADA, TUBA1B, CD58, FLT1, GAPDH, GRIK3, TMEM215, TVP23C-CDRT4, RBM38, RC3H1, S100A2, NEURL4, TMEM129, NBPF11,
FXR2, SYT15, INTS12, LRATD2, FAM20C, CHAMP1, ABTB1, AUTS2, LZTS3, CLUL1, KCNH6, PGRMC2, PRR5-ARHGAP8, TLR5, PTDSS2, UGDH, UBQLN4, QRICH1, POLG2, TIPE1, ZNF808, BBS9, GPSM1, SLAIN2, SLC18A3,
PRODH, MBNL3, KANK3, ADAMTS7, NPTX1, MTCH1, HIVEP3, GBX1, DENND2C, CYP51A1, SLC38A12, RAB1B, NUB1, PPP1R14B, COA8, OTUD5, ID4, KLRG2, ADSS2, EVA1B, PLCD1, BCL6B, POTEC, SEC22C, RTF2,
FANCA, SLC25A33, EBNA1BP2, ULK1, NPIPA2, PGP, FBXO31, ACSF2, BCL2L12, CEND1, SGPP1, CEP95, SNRPD3, GUCD1, IDI1, COX6A2, RELB, SFMBT1, MTNR1A, RPRD1A, PTPRS, DUSP4, HNRNPU, UNC119, ZFAT,
MPC1L, TANC2, NCKAP5L, PHF10, SDF4, SLC7A2, TRPC4AP, TMPRSS9, LOC390937, ERCC6L, HES6, C1QTNF8, DPPA2, NKAIN2, HERC3, SCML2, NPM3, GPR156, VASN, TRPM5, KCNQ1, DRC3, SORD, PUS1, CDC40,
ZFAND2A, PRKAG2, UAP1, SPIN2B, PYGM, BRSK2, NDE1, MARF1, RPAP3, NHLH1, ZNF274, TFR2, RASA3, ATG12, GDPD5, ATRAID, CC2D1B, KPTN, CBX7, MEX3B, SYN3, PITX1, KRI1, FOXP4, PDCD6,
SELENOW, LHX1, TNFRSF13C, TREX2, SLC10A3, TLCD2, KCNC4, FAM168A, RHOG, CITED2, CT45A10, SYT3, LINGO1, MMP24OS, DZIP1L, LRP8, UBE4B, SPTB, PDPK1, TRIM36, FAM219A, FASTK, VPS26C, RORB, TOM1L2,
DOCK8, THAP8, WDR62, ZC3HAV1L, TOX2, EPHA6, C1QTNF12, SDK1, BCL10, ACVR2A, MAGEA3, WRNIP1, SRPX, DENND6B, ACVR1C, SLC35B2, SLC34A3, PRR5, ZNF692, KCNH4, CLDN7, EDN3, SOCS3, ANKRD10, GRIFIN,
DAGLB, RAP1GAP2, FOXL2NB, GLTP, HMGCS1, GALNT18, MANEAL, TESC, SIGIRR, TRIM6-TRIM34, MAOB, SURF1, SURF2, SP9, USP54, SBF2, ZZZ3, ERN2, GCAT, PPA1, FAM193A, IMMP2L, LRTOMT, LRRC51, SDC4,
MEIS3, IFT46, EPB41L3, NIBAN1, WEE2, DENND11, AGPAT4, EML5, EIF6, COASY, CATSPERZ, LHX9, CDK17, EDA2R, EGFLAM, SYT6, TKT, H2AC11, ZFP36L1, NELFCD, DNAH2, COL1A1, TULP1, CEBPA, FJX1,
SAMD11, CERK, FAM25G, MECOM, USP4, TBX18, EPHA2, AATF, GLDC, NKAIN1, SHROOM1, SPI1, ARHGEF7, TADA1, NAA10, MMACHC, HDGFL3, GRIN3B, TMEM267, PRSS51, AJAP1, DYNLT3, ALG12, LRRK1, PIGP,
DISP2, DENND5A, ASH1L, MSTO1, EIF3J, GAD2, RGS10, FLOT2, FBXO41, BICDL2, CDX1, RBM12, PIM3, CELF5, SEL1L2, CTSZ, SEPHS1, DEXI, BMP7, COMTD1, MIS12, TMEM171, FARS2, USP42, ERCC2,
ZNF605, CHFR, PCID2, ITIH5, BMP8B, KRTAP5-4, NUP188, DOLK, POC1B-GALNT4, RFTN1, DUSP8, KLF2, ARMCX2, WASHC1, PCSK7, HTR1D, CNN3, TSPY8, TSPY4, TSPY9, GID4, GUCY1A2, LMTK1, AP1S3, F3,
KLF6, UQCC5, HLCS, CSNK1G2, ZNF385A, SLC4A1, BCL2L10, YWHAE, TMED7-TICAM2, PWWP2B, NT5M, USP6NL, STOX2, EML3, NHLRC1, KLHL14, ZNF12, CAPRIN1, WNK1, AMDHD2, ZNF318, TCEAL8, DECR2, SLC2A4RG, MAF,
MARCHF8, ANPEP, KRT9, TTC9C, HNRNPUL2, COPRS, CD40, DCUN1D3, ERI2, SP3, BLCAP, AKIRIN1, COMMD3-BMI1, IRS1, AMZ2, PEX6, BAZ1A, CDC42BPA, GFPT2, LSM5, AVL9, VSTM2L, KMT2A, NNMT, XYLT1,
NACC2, CREG2, ITGB1BP1, TP73, CLASP2, TBC1D20, GAREM1, DGKI, TMBIM1, SYTL2, ANOS1, ARHGAP9, CNRIP1, TAF10, SPESP1-NOX5, STX6, TCN2, PES1, ST8SIA6, GLI2, NKX3-2, IL13, ADCY2, DDN, RRAGC,
BLTP3B, ARHGAP12, RLBP1, CLCN7, NFIX, TMEM132B, CD209, KCNB2, MVB12B, DMTN, HPN, UROD, EPS8L1, PPP3CB, WDR86, APBA1, SAFB, ARHGAP30, FAM81A, SYDE2, PSIP1, SRSF1, CCND2, LLGL1, H2AZ1,
FXYD6-FXYD2, MAN1A1, KCNQ4, NCOA6, RALGAPA2, STX1B, FST, SPIB, CLPX, CILP2, TSR3, ING3, FKRP, SERPINI1, PDCD10, WNT11, GMPR, MAEL, SMPD2, LAMTOR1, TOMT, CRACDL, POLR1B, LGR4, INTS3,
FXYD7, KRT17, ARFGEF2, RGL3, TJP2, LBHD2, LRRFIP1, RUMY2, BCL7B, OGA, ANKRD9, LIN54, POLM, CACNA2D1, ATF6B, SLC6A2, NMU, NUP43, ZNF732, SLC35H1, SYCE1, PRR12, PDS5A, IRX4, UBALD1,
NMUR1, FAM13C, UBE2H, USP24, NOL4, PTPRG, UBE2R2, HECTD1, NR4A2, MAP4, PANK3, CACNA1S, CBLN3, MAX, PACS2, PPM1J, NPFFR1, FN3KRP, WDSUB1, SLC39A3, MZT2A, PPP6R2, SLC25A39, PLPPR2, IRS2,
WTIP, EP300, XPNPEP1, VAMP3, SYNGAP1, TPTE2, POTEB, METRNL, DPYSL2, PNMA2, DLEU7, RFNG, PTTG1IP, DHX9, SLC25A15, DYNLT1, STK40, EFNA2, TCL1B, KIF27, DNMT1, TENT5C, LYPLA1, MAP3K14, ZFP36,
CASP6, OPRK1, ZNF275, PYGB, UFSP1, SOBP, CEP43, TMEM201, RNF44, SURF4, STKLD1, RP9, SQLE, TMEM205, CACNG5, APOO, NKX2-8, ALDH7A1, CARM1, MINDY4, LRRC41, HUS1, ACOT7, YEATS2, TANGO2,
OST4, LYSMD2, TMOD2, NCAM2, KIF21A, COX4I2, IARS2, SNAI1, SOX15, HEYL, GSE1, NBPF14, APAF1, IKBIP, GAA, CXCR3, ALAD, ELMOD1, STAG3, LENG9, PTGIR, CDC34, VAMP1, PCLO, DHFR,
PPP1R2B, ASL, CORO2A, HLX, MYL6, SETX, GLRX2, PPP1R3G, RAB35, TMEM150A, CHST14, SYNE1, RHBDL3, MELTF, RBMY1J, KCNIP2, CRAMP1, ANKRD13D, PRICKLE2, PLEKHA2, SOS2, TMEM184A, MKLN1, MYLK3, ARMCX6,
RBMY1B, DENND2D, EGLN2, FTL, HMX3, CCND3, ZFP92, PDZD2, VPS4A, MYCBPAP, NKAIN4, SHISA2, CD164, TSHZ2, TMEM134, SBDS, RRAGD, EXOC5, KLHL5, PLXNB1, TDRD10, RASL11A, UTF1, HBEGF, DCTD,
MARCHF6, SPRYD3, PDE4C, SLC44A4, RFK, FNDC4, UBE3A, BLOC1S2, FGF21, JMJD8, VPS54, KLHL11, ALKBH2, SFXN4, CDK9, APLN, RNF19B, NAPRT, HDDC3, DESI2, RHOC, MOXD1, SAMD4B, EGR1, UBQLN1,
XKR7, PBRM1, CAPZB, FAM3A, IBA57, IL11, CCNE1, PPDPF, GRIP2, ISCA2, SGCB, SNTG2, TMEM41A, MEGF8, FUOM, LGALS7B, PGGHG, DUSP2, TXNRD2, SAT2, IGFBP7, ABHD17A, PRDM15, SYP, SNED1
